Gene set: TG(16:0/20:5(5Z,8Z,11Z,14Z,17Z)/24:1(15Z))
Species: Homo sapiens
Database: Harmonizome dataset HMDB Metabolites of Enzymes
Link: http://www.hmdb.ca/metabolites/HMDB44569
Set type: metabolite
Association: protein-metabolite associations by manual literature curation
Measurement: association by literature curation

Genes (34):
APOA1, APOA4, APOA5, APOB, APOC3, APOE, CD36, CEL, CES1, CETP, CPT1A, CPT1B, CPT2, DGAT1, DGAT2, LIPA, LIPC, LIPE, LIPF, LIPG, LPL, MGLL, MOGAT1, MOGAT2, MOGAT3,
MTTP, P4HB, PLB1, PNLIP, PNLIPRP1, PNLIPRP2, PNPLA3, PNPLA4, SLC27A1
